Organism: Homo sapiens
Source: Gene Ontology annotations
Aspect: biological process
Evidence codes: IEA electronic annotation

Genes annotated directly (2):
- CYP8B1 (cytochrome P450 family 8 subfamily B member 1): involved in, IEA
- PTGIS (prostaglandin I2 synthase): involved in, IEA

Further genes annotated to more specific terms (157):
ABCB11, ABCD1, ABCD2, ABCD3, ABHD1, ABHD2, ABHD3, ACACA, ACACB, ACLY, ACMSD, ACOT4, ACOT7, ACOT8, ACOX2, ACSBG1, ACSBG2, ACSF3, ACSL4, ACSM1, ACSM2A, ACSM2B, ACSM3, ACSM4, ACSM5,
ACSM6, ACSS1, ACSS2, AKR1C3, AKR1C4, AKR1D1, ALDH1A1, ALDH1A2, ALDH1A3, ALOX12, ALOX12B, ALOX15, ALOX15B, ALOX5, ALOXE3, AMACR, AOX1, ASAH2, BAAT, CBR1, CBR4, CD74, CTHRC1, CYP1A1, CYP1A2,
CYP27A1, CYP2C8, CYP2C9, CYP2D6, CYP2E1, CYP39A1, CYP3A4, CYP46A1, CYP7A1, CYP7B1, DAGLB, DECR2, DEGS1, DHRS3, DHRS9, EHHADH, ELOVL1, ELOVL2, ELOVL3, ELOVL4, ELOVL5, ELOVL6, ELOVL7, FADS1, FADS2,
FADS2B, FADS3, FASN, GAMT, GATM, GPX4, GSTM1, GSTM2, GSTM4, GSTP1, HACD1, HACD2, HACD3, HACD4, HOGA1, HPGDS, HSD17B10, HSD17B12, HSD17B4, HSD17B8, HSD3B7, HTD2, KMO, LIAS, LIPC,
LIPG, LIPT2, LPL, LTC4S, MCAT, ME3, MIF, MLYCD, MTHFD1L, MTHFD2, NDUFAB1, OLAH, OSBP, OSBPL1A, OSBPL2, OSBPL3, OSBPL6, OSBPL7, OSBPL9, OXSM, PARK7, PCK2, PECR, PER2, PKLR,
PKM, PLA2G10, PLA2G1B, PLA2G4A, PNLIP, PNLIPRP1, PNLIPRP2, PNLIPRP3, PNPLA8, PRXL2B, PTGDS, PTGES, PTGES2, PTGES3, PTGS1, PTGS2, RBP1, SCD, SCD5, SCP2, SDS, SHMT2, SIGMAR1, SLC27A2, SLC27A5,
SRR, TBXAS1, TECR, TECRL, TMEM135, VDAC1, XBP1

GO term: monocarboxylic acid biosynthetic process
The chemical reactions and pathways resulting in the formation of monocarboxylic acids, any organic acid containing one carboxyl (-COOH) group.
Identifier: GO:0072330
Synonyms: monocarboxylic acid anabolism; monocarboxylic acid biosynthesis; monocarboxylic acid formation; monocarboxylic acid synthesis
Parent terms: is a monocarboxylic acid metabolic process; is a carboxylic acid biosynthetic process
Child terms with annotated genes: retinoic acid biosynthetic process (8); creatine biosynthetic process (2); fatty acid biosynthetic process (112); bile acid biosynthetic process (26); formate biosynthetic process (3); lactate biosynthetic process (2); acetate biosynthetic process (2); kynurenic acid biosynthetic process (1); pyruvate biosynthetic process (8); glycolate biosynthetic process (1); picolinic acid biosynthetic process (1)
